# thyroid hormone biosynthetic pathway

Organism: Rattus norvegicus
Source: Rat Genome Database Pathway Ontology annotations
Evidence codes: ISO sequence orthology

The major thyroid hormones thyroxine (T4) or tetraidothyronine and triiodothyronine (T3) are the major thyroid hormones produced via processing of thyroglobulin precursor. T3 is the active hormone and is derived from T4 by the action of deiodinases.

Genes annotated directly: ISO from SMPDB (10):
Nox3, Duox2, Slc5a5, Slc26a4, Cyba, Tpo, Cybb, Duox1, Nox4, Tg

Identifier: PW:0002521
Parent terms: part of thyroglobulin processing pathway
